# histone H4R3 demethylase activity

Organism: Drosophila melanogaster
Source: Gene Ontology annotations
Aspect: molecular function
Evidence codes: IBA biological aspect of ancestor; IMP mutant phenotype; ISS sequence or structural similarity

Catalysis of the removal of the methyl group from a modified arginine residue at position 3 of the histone H4 protein. This is a dioxygenase reaction that is dependent on Fe(II) and 2-oxoglutarate.

Genes annotated directly (2):
- JMJD6 (Jumonji domain containing 6): enables, ISS; IBA
- Kdm5 (Lysine demethylase 5): enables, IMP PMID:26673323

Identifier: GO:0033749
Synonyms: histone demethylase activity (H4-R3 specific); histone H4-methyl-arginine-3 demethylase activity; histone H4R3me demethylase activity
Parent terms: is a 2-oxoglutarate-dependent dioxygenase activity; is a histone H4 demethylase activity
